GO term: glycine catabolic process
Species: Drosophila melanogaster
Database: Gene Ontology annotations
Description: The chemical reactions and pathways resulting in the breakdown of glycine.
Identifier: GO:0006546
Synonyms: glycine breakdown; glycine catabolism; glycine degradation
Parent terms: is a glycine metabolic process; is a amino acid catabolic process; is a proteinogenic amino acid catabolic process
Child terms with annotated genes: glycine decarboxylation via glycine cleavage system (4)
Aspect: biological process
Evidence codes: IEA electronic annotation; ISS sequence or structural similarity

Genes annotated directly (4):
- Dld: involved in, ISS
- ppl (pumpless): involved in, ISS
- CG6415 (uncharacterized protein): involved in, IEA
- CG3999 (uncharacterized protein): involved in, IEA
